Man2a1
Mus musculus, miEAA, miRTarBase mature

microRNAs (3):
- mmu-miR-15a-5p
- mmu-miR-181a-5p
- mmu-miR-340-5p
